Organism: Caenorhabditis elegans
Source: WormEnrichr library GO Biological Process GeneRIF Predicted zscore
Set type: genes predicted for the term from their co-expression with genes already linked to it

Genes (200):
aat-5, abts-3, acy-2, aex-3, amt-3, apt-9, arcp-1, arrd-17, arrd-6, avr-14, bug-1, C03H5.6, C06E7.2, C26D10.6, C29H12.6, cab-1, cah-2, cah-6, cal-4, ccb-1, cdka-1, cest-19, cha-1, cho-1, ckr-1,
ckr-2, clh-2, clip-1, cmk-1, cpna-5, daf-37, daf-5, dgk-1, dgk-3, dgk-5, DH11.5, dmsr-1, dmsr-8, dop-1, dop-2, dop-5, drn-1, dyn-1, eat-4, egl-2, egl-21, egl-8, exp-2, F10E7.9, F14B6.2,
F19C6.3, F20A1.4, F20D6.8, F21D12.3, F25E5.16, F28E10.1, F32B5.7, F54C9.7, F54E4.3, F54G2.1, flp-1, flp-9, fmil-1, frm-3, frm-8, gar-1, gar-2, gbb-1, gbb-2, glb-24, glb-25, glc-3, glr-5, gnrr-4, gpa-7,
gpcp-1, H01G02.3, H10E21.5, hif-1, ida-1, ilcr-1, inx-1, jip-1, jnk-1, jph-1, K05F1.6, kcnl-1, kcnl-3, kin-1, klu-1, kvs-3, lev-10, lgc-39, lgc-46, lgc-56, lgc-58, lge-1, lim-9, M03C11.1, madd-4,
marc-5, mec-1, mfsd-6, mgl-3, mpz-1, nanp-1, nca-2, ncx-4, nep-11, nep-21, nep-26, nhr-1, nlp-13, nlp-14, nlp-18, nlp-8, npr-16, npr-18, npr-2, npr-3, npr-7, nrsn-1, nrx-1, nssp-70, pde-1,
pde-3, pde-4, pdf-1, pdfr-1, pghm-1, pitp-1, plc-1, pll-1, prhg-1, ptl-1, ptp-3, qui-1, rab-3, rbf-1, rga-6, rgs-6, rhgf-1, rimb-1, rpy-1, sad-1, sbt-1, scd-2, seb-3, shl-1, sipa-1,
slo-2, sng-1, snt-1, snt-3, snt-4, sol-1, srsy-2, ssr-2, sue-1, sul-2, syd-1, T12A7.2, T28D6.5, tag-180, tax-6, tbc-16, tbc-8, tom-1, tpa-1, trk-1, trp-2, twk-17, twk-2, tyra-3, ubc-17,
unc-1, unc-10, unc-103, unc-104, unc-13, unc-14, unc-17, unc-18, unc-2, unc-25, unc-36, unc-41, unc-43, unc-58, unc-7, unc-77, unc-79, unc-80, unc-9, VM106R.1, W05H12.1, Y54G2A.26, Y73F8A.5, ZC581.9, ZK265.7

Gene list: regulation of neurotransmitter secretion (GO:0046928)
